Disease: prostate carcinoma in situ
Species: Homo sapiens
Database: Rat Genome Database disease ontology annotations
Description: An in situ carcinoma that is located in the prostate.
Identifier: DOID:8634
Synonyms: carcinoma in situ of prostate; Intraepithelial Prostatic Neoplasias; Prostatic Intraepithelial Neoplasia; Prostatic Intraepithelial Neoplasm; Prostatic Intraepithelial Neoplasms
Parent terms: is a prostate carcinoma; is a in situ carcinoma
Evidence codes: EXP inferred from experiment; IEP expression pattern; IMP mutant phenotype; ISO sequence orthology

Genes annotated directly (51):
- PIM1 (Pim-1 proto-oncogene, serine/threonine kinase): EXP from CTD PMID:23565217
- FGFR2 (fibroblast growth factor receptor 2): ISO PMID:14695195
- AMACR (alpha-methylacyl-CoA racemase): disease progression, IEP PMID:18343427
- PTGS2 (prostaglandin-endoperoxide synthase 2): IEP PMID:18468781
- CDKN1B (cyclin dependent kinase inhibitor 1B): EXP from CTD PMID:20932324; IEP PMID:18691549
- SLC30A4 (solute carrier family 30 member 4): IEP PMID:12955079
- ST14 (ST14 transmembrane serine protease matriptase): IEP PMID:18813126
- CYP19A1 (cytochrome P450 family 19 subfamily A member 1): IMP PMID:19700748
- RELA (RELA proto-oncogene, NF-kB subunit): IEP PMID:16278667; ISO PMID:15570007
- FGFR1 (fibroblast growth factor receptor 1): ISO PMID:18068632
- SMAD4 (SMAD family member 4): IEP PMID:15017584
- ESR2 (estrogen receptor 2): EXP from CTD PMID:16220300 | treatment, ISO PMID:22025007
- PHB1 (prohibitin 1): IEP PMID:18384941
- PTEN (phosphatase and tensin homolog): EXP from CTD PMID:19081794; ISO PMID:18268330
- CARM1 (coactivator associated arginine methyltransferase 1): IEP PMID:15221992
- CCNE1 (cyclin E1): ISO PMID:14968434
- FLT1 (fms related receptor tyrosine kinase 1): IEP PMID:10893635
- TP63 (tumor protein p63): IEP PMID:17189982; ISO PMID:17982114; ISO from CTD PMID:22581815
- IGF1 (insulin like growth factor 1): ISO PMID:19171036
- ATM (ATM serine/threonine kinase): IEP PMID:16997395
- CCND1 (cyclin D1): ISO PMID:14968434
- RXRA (retinoid X receptor alpha): ISO PMID:15318950
- CREB3L4 (cAMP responsive element binding protein 3 like 4): severity, IEP PMID:17270658
- KRAS (KRas proto-oncogene, GTPase): ISO PMID:19117991
- TIMP4 (TIMP metallopeptidase inhibitor 4): IEP PMID:16940965
- PRSS8 (serine protease 8): disease progression, IEP PMID:12518323
- FZD4 (frizzled class receptor 4): IEP PMID:18068632
- LEF1 (lymphoid enhancer binding factor 1): IEP PMID:27067790
- AURKB (aurora kinase B): IEP PMID:16707419
- STK11 (serine/threonine kinase 11): ISO PMID:18381428
- GSTP1 (glutathione S-transferase pi 1): EXP from CTD PMID:22581815; ISO PMID:24312188
- CSF1R (colony stimulating factor 1 receptor): IEP PMID:12381783
- LRP1 (LDL receptor related protein 1): ISO PMID:14623925
- MYC (MYC proto-oncogene, bHLH transcription factor): ISO PMID:10861747
- MAP2K7 (mitogen-activated protein kinase kinase 7): disease progression, IEP PMID:17577251
- TOP2B (DNA topoisomerase II beta): EXP from CTD PMID:20601956
- MT2A (metallothionein 2A): EXP from CTD PMID:16574721
- FGF6 (fibroblast growth factor 6): IEP PMID:2289066
- AR (androgen receptor): EXP from CTD PMID:20601956
- MAP2K4 (mitogen-activated protein kinase kinase 4): disease progression, IEP PMID:17577251
- BTG2 (BTG anti-proliferation factor 2): IEP PMID:11470758
- HDAC1 (histone deacetylase 1): IEP PMID:15042618
- DNMT1 (DNA methyltransferase 1): EXP from CTD PMID:22581815
- MAP2K6 (mitogen-activated protein kinase kinase 6): disease progression, IEP PMID:17577251
- FGF8 (fibroblast growth factor 8): IMP PMID:12208767
- CDH1 (cadherin 1): EXP from CTD PMID:22581815
- ANG (angiogenin): ISO PMID:19276260
- AREG (amphiregulin): IEP PMID:14716741
- APEX1 (apurinic/apyrimidinic endodeoxyribonuclease 1): IEP PMID:11309329
- ESR1 (estrogen receptor 1): EXP from CTD PMID:16220300; ISO PMID:22025007
- AURKA (aurora kinase A): IEP PMID:15754349; IEP PMID:16707419
